Phenotype: Sutural cataract
Species: Homo sapiens
Database: Human Phenotype Ontology gene annotations
Description: A type of congenital cataract in which the opacity follows the anterior or posterior Y suture.
Identifier: HP:0010695
Parent terms: is a Zonular cataract
Child terms with annotated genes: Posterior Y-sutural cataract (3)

Genes with this phenotype in their diseases (6):
- GJA5 (gap junction protein alpha 5): chromosome 1q21.1 deletion syndrome (OMIM:612474, 1/21)
- GJA8 (gap junction protein alpha 8): chromosome 1q21.1 deletion syndrome (OMIM:612474, 1/21)
- ACADS (acyl-CoA dehydrogenase short chain): short chain acyl-CoA dehydrogenase deficiency (OMIM:201470, 1/10)
- CRYBB2 (crystallin beta B2): cataract 3 multiple types (OMIM:601547)
- CRYGS (crystallin gamma S): cataract 20 multiple types (OMIM:116100, 4/4)
- NHS (NHS actin remodeling regulator): cataract 40 (OMIM:302200)

Further genes annotated to more specific terms (2):
CRYBA1, SEC23A
